Fli1 (Fli1 proto-oncogene, ETS transcription factor)
Mus musculus, RegNetwork

Targets (4):
Runx1 Cebpa Kat2b Gata1
